GO term: protein localization to chromosome, telomeric region
Species: Nakaseomyces glabratus CBS 138
Database: Gene Ontology annotations
Description: Any process in which a protein is transported to, or maintained at, the telomeric region of a chromosome.
Identifier: GO:0070198
Synonyms: protein localisation to chromosome, telomeric region; protein localization to telomere
Parent terms: is a protein localization to chromosome
Aspect: biological process
Evidence codes: IEA electronic annotation

Genes annotated directly (1):
- CAGL0C00473g: acts upstream of or within, IEA
